p53 binding (GO:0002039)
Rattus norvegicus, miEAA, GO Annotations indirect mature

microRNAs (14):
- rno-miR-1-3p
- rno-miR-138-5p
- rno-miR-140-5p
- rno-miR-181a-5p
- rno-miR-18a-5p
- rno-miR-200a-3p
- rno-miR-206-3p
- rno-miR-30a-5p
- rno-miR-30b-5p
- rno-miR-30c-5p
- rno-miR-34a-5p
- rno-miR-433-3p
- rno-miR-93-5p
- rno-miR-9a-5p
